quaternary ammonium group binding
Rattus norvegicus, Gene Ontology annotations

Binding to a quaternary ammonium group, including glycine betaine, choline, carnitine and proline. A quaternary ammonium group is any compound that can be regarded as derived from ammonium hydroxide or an ammonium salt by replacement of all four hydrogen atoms of the NH4+ ion by organic groups.

Identifier: GO:0050997
Synonyms: quaternary amine binding
Parent terms: is a small molecule binding
Child terms with annotated genes: thiamine pyrophosphate binding (8); phosphatidylcholine binding (29)
Aspect: molecular function
Evidence codes: IDA direct assay; IEA electronic annotation

Genes annotated directly (4):
- Chrnb2 (cholinergic receptor nicotinic beta 2 subunit): enables, IDA PMID:15016836
- Chrna4 (cholinergic receptor nicotinic alpha 4 subunit): enables, IDA PMID:15016836; IEA
- Chrm3 (cholinergic receptor, muscarinic 3): enables, IDA PMID:8075871
- Chrna2 (cholinergic receptor nicotinic alpha 2 subunit): enables, IDA PMID:15016836; IEA

Further genes annotated to more specific terms (37):
Nf1, Serpina5, Esyt2, Ogdhl, Pctp, Tktl1, Gpr12, Pltp, Pcyt1a, Gpr119, Scarb2, Tkt, Hacl1, Esyt3, Pitpnb, Pitpnm1, Esyt1, Apoa5, Rasgrp1, Dhtkd1, Jchain, Pitpna, Ube2m, Apoa4, Pcyt1b,
Tktl2, Hacl2, Rpe65, Vdac2, Aldob, Chmp2a, Ogdh, Apoa2, Pitpnm2, Abca1, Chmp3, Vdac1
